Organism: Schizosaccharomyces pombe
Source: Gene Ontology annotations
Aspect: biological process
Evidence codes: IMP mutant phenotype

Genes annotated directly (1):
- bgs3 (cell wall 1,3-beta-glucan synthase catalytic subunit Bgs3): involved in, IMP PMID:12582133

Further genes annotated to more specific terms (15):
- gas4 (1,3-beta-glucanosyltransferase Gas4)
- knh1 (KRE9-like protein)
- mug9 (protein mug9)
- SPOM_SPBP23A10.11C (circularly permuted 1,3-beta-glucanase)
- ghs2 (glucosidase)
- gas1 (1,3-beta-glucanosyltransferase Gas1)
- SPOM_SPBC19C7.04C (uncharacterized protein)
- gas5 (1,3-beta-glucanosyltransferase Gas5)
- SPOM_SPAC23H3.11C (glucosidase)
- bgs2 (spore wall 1,3-beta-glucan synthase catalytic subunit Bgs2)
- smi1
- chr4 (SEL1/TPR repeat protein1, 3-beta-glucan synthase regulatory factor Chf3/Chr4)
- gas2 (1,3-beta-glucanosyltransferase Gas2)
- bgs4 (cell wall and secondary septum 1,6 branched 1,3-beta-glucan synthase catalytic subunit Bgs4)
- bgs1 (primary septum and spore wall linear 1,3-beta-glucan synthase catalytic subunit Bgs1)

GO term: beta-glucan biosynthetic process
The chemical reactions and pathways resulting in the formation of beta-glucans.
Identifier: GO:0051274
Synonyms: beta-glucan anabolism; beta-glucan biosynthesis; beta-glucan formation; beta-glucan synthesis
Parent terms: is a glucan biosynthetic process; is a beta-glucan metabolic process
Child terms with annotated genes: (1->3)-beta-D-glucan biosynthetic process (11); (1->6)-beta-D-glucan biosynthetic process (3); cell wall beta-glucan biosynthetic process (13)
